endoplasmic reticulum-trans-Golgi network membrane contact site
Gallus gallus, Gene Ontology annotations

An organelle membrane contact site between the endoplasmic reticulum (ER) membrane and the trans-Golgi network (TGN) membrane.

Identifier: GO:0160258
Parent terms: is a organelle membrane contact site
Aspect: cellular component
Evidence codes: IEA electronic annotation

Genes annotated directly (4):
- CERT1 (ceramide transporter 1): is active in, IEA
- OSBPL9 (oxysterol binding protein like 9): is active in, IEA | located in, IEA
- OSBPL10 (oxysterol binding protein like 10): is active in, IEA | located in, IEA
- OSBPL11 (oxysterol binding protein like 11): is active in, IEA
